# Central core regions in muscle fibers

Organism: Homo sapiens
Source: Human Phenotype Ontology gene annotations

The presence of disorganized areas called cores in the center of muscle fibers. There is a typical appearance of the biopsy on light microscopy, where the muscle cells have cores that are devoid of mitochondria and specific enzymes. Cores are typically well demarcated and centrally located, but may occasionally be multiple and of eccentric.

Genes with this phenotype in their diseases (5):
- PYROXD1 (pyridine nucleotide-disulphide oxidoreductase domain 1): myofibrillar myopathy 8 (OMIM:617258, 5/9)
- MICU1 (mitochondrial calcium uptake 1): Proximal myopathy with extrapyramidal signs (ORPHA:401768, frequent)
- RYR1 (ryanodine receptor 1): Central core disease (ORPHA:597, frequent); central core myopathy (OMIM:117000, 3/3)
- TPM2 (tropomyosin 2): congenital myopathy 23 (OMIM:609285, 3/7)
- ALPK3 (alpha kinase 3): cardiomyopathy, familial hypertrophic 27 (OMIM:618052, 1/3)

Identifier: HP:0030230
Synonyms: Central core regions in muscle fibres
Parent terms: is a Abnormal muscle fiber morphology
